WDR73 (Homo sapiens): relations recorded in curated interaction databases

WDR73 interacts with ALDH3B1 (IntAct/BioGRID) [PMID 26186194, 28514442, 33961781]; ANXA7 (IntAct/BioGRID) [PMID 21900206]; BCAR1 (BioGRID) [PMID 33001583]; CDKN1A (IntAct/BioGRID) [PMID 21900206]; COMMD4 (BioGRID) [PMID 35831314]; DAZAP2 (IntAct/BioGRID) [PMID 21900206]; DNAJC11 (IntAct/BioGRID) [PMID 28514442]; DUSP9 (BioGRID) [PMID 27432908]; HDAC7 (IntAct/BioGRID) [PMID 26186194, 28514442, 33961781]; INTS9 (BioGRID) [PMID 33961781]; KCNQ3 (BioGRID) [PMID 33961781]; MCPH1 (BioGRID) [PMID 29150431]; NAAA (BioGRID) [PMID 26186194]; PHETA1 (BioGRID) [PMID 33961781]; PLPPR2 (BioGRID) [PMID 26186194]; RFPL2 (IntAct/BioGRID) [PMID 26186194, 28514442, 33961781]; SLC2A14 (IntAct/BioGRID) [PMID 28514442, 33961781]; SLC2A4 (BioGRID) [PMID 26186194]; SMN1 (IntAct/BioGRID) [PMID 21900206]; SMN2 (IntAct/BioGRID) [PMID 21900206]; TK1 (IntAct/BioGRID) [PMID 21900206]; TNFRSF14 (IntAct/BioGRID) [PMID 21900206]; TSC22D1 (IntAct/BioGRID) [PMID 21900206]; TULP3 (BioGRID) [PMID 33187986]; UBA1 (BioGRID) [PMID 22939629].
WDR73 interacts with VWA2 (BioGRID) [PMID 33961781].